connexin complex
Homo sapiens, Gene Ontology annotations

An assembly of six molecules of connexin, made in the Golgi apparatus and subsequently transported to the plasma membrane, where docking of two connexons on apposed plasma membranes across the extracellular space forms a gap junction.

Identifier: GO:0005922
Synonyms: connexon
Parent terms: is a plasma membrane protein complex; part of gap junction
Aspect: cellular component
Evidence codes: IBA biological aspect of ancestor; IDA direct assay; IEA electronic annotation; ISS sequence or structural similarity; TAS traceable author statement

Genes annotated directly (9):
- GJA5 (gap junction protein alpha 5): part of, IDA PMID:22247482; IEA; IBA; ISS (part of bundle of His; part of cardiac muscle tissue of ventricle; part of cardiac muscle tissue of atrium; part of sinoatrial node; part of atrioventricular node) PMID:15044680
- GJA8 (gap junction protein alpha 8): part of, IDA PMID:19756179; IEA; IBA
- GJA1 (gap junction protein alpha 1): part of, TAS PMID:1850831; IEA; ISS; IBA; 1 more
- GJC1 (gap junction protein gamma 1): part of, IEA; IBA; ISS (part of bundle of His; part of cardiac muscle tissue of ventricle; part of cardiac muscle tissue of atrium; part of sinoatrial node; part of atrioventricular node) PMID:15044680
- GJB2 (gap junction protein beta 2): part of, IDA PMID:21094651; IEA; IBA
- GJB1 (gap junction protein beta 1): part of, TAS PMID:2875078; IEA; IBA
- GJA3 (gap junction protein alpha 3): part of, IDA PMID:30044662; IEA; IBA
- GJB4 (gap junction protein beta 4): part of, IEA; ISS; IBA
- GJD3 (gap junction protein delta 3): part of, IDA PMID:12154091; IEA; IBA

Genes annotated directly: part of, IEA; IBA (12):
GJB3, GJD4, GJA10, GJA9, GJB5, GJB6, GJC3, GJE1, GJC2, GJB7, GJA4, GJD2
